GO term: ADP binding
Species: Bos taurus
Database: Gene Ontology annotations
Description: Binding to ADP, adenosine 5'-diphosphate.
Identifier: GO:0043531
Synonyms: adenosine 5'-diphosphate binding; adenosine diphosphate binding
Parent terms: is a adenyl ribonucleotide binding; is a anion binding
Aspect: molecular function
Evidence codes: IBA biological aspect of ancestor; IEA electronic annotation; ISS sequence or structural similarity

Genes annotated directly (8):
- ATP5F1A (ATP synthase F1 subunit alpha): enables, IBA
- COQ8A (coenzyme Q8A): enables, ISS; IEA
- MSH2 (mutS homolog 2): contributes to, IEA
- NLRP3 (NLR family pyrin domain containing 3): enables, ISS
- NME1 (non-metastatic cells 1, protein (NM23A) expressed in): enables, ISS; IEA
- NOD2 (nucleotide binding oligomerization domain containing 2): enables, ISS
- PGK1 (phosphoglycerate kinase 1): enables, IBA
- PRKAG1 (protein kinase AMP-activated non-catalytic subunit gamma 1): enables, ISS

Genes annotated directly: enables, IEA (14):
MYO3A PRKAG2 MYO18A MYH9 VCP ABCG1 CHORDC1 ERN1 RUVBL1 APAF1 RUVBL2 LONP1 ABCC8 MYO9B
